# glycogen storage disease XIII

Organism: Danio rerio
Source: Alliance of Genome Resources disease annotations
Evidence codes: IEA electronic annotation

A glycogen storage disease that has material basis in homozygous or compound heterozygous mutation in the ENO3 gene, which encodes beta-enolase, on chromosome 17p13.

Associated genes (1):
- eno3 (enolase 3, (beta, muscle)): implicated via orthology, IEA based on ENO3 (Hsa)

Identifier: DOID:0061288
Synonyms: ENO3-RELATED CONDITION; Enolase 3 Deficiency; Enolase-Beta Deficiency; GLYCOGEN STORAGE DISEASE DUE TO MUSCLE BETA-ENOLASE DEFICIENCY; GSD13; GSD XIII
Parent terms: is a autosomal recessive disease; is a glycogen storage disease
